# ZNF471 (zinc finger protein 471)

Organism: Homo sapiens
Source: ChEA3 tissue library, heart
Content: genes co-expressed with the factor in samples of this tissue

Co-expressed genes (300):
POU2AF1, HCAR1, LA16C-431H6.6, ZNF8, CARF, SLC1A6, ACTR3C, STMND1, RP11-551L14.4, TTL, ZNF626, CEACAM22P, PDZD9, CDC20B, RP11-570L14.1, OR51E2, SIRPB1, PTH2R, AC004813.1, WTAPP1, WBP2NL, NDST4, ZNF157, ATP6V0CP1, GPR63,
RP4-675G8.3, PHOX2B, ARL5C, STK32A, RP11-546B8.3, OR10J8P, PSG11, RP11-618I10.4, USP17L6P, ARHGAP42P5, ZNF679, RP11-339A11.1, CTB-23I7.3, RP13-644M16.4, RP11-561N12.6, MAGEA11, NPM1P24, MSNP1, PRAM1, FUT6, PSPN, AHI1, SPDYE3, ATAD3C, RP11-80H5.5,
RP11-10G12.2, FAM131A, TNFAIP8, RUNDC3A, FBXL20, MARVELD3, SDSL, RP11-849H4.2, ZSCAN2, SFTPB, MYO5C, HENMT1, BRME1, PSMG4, ACOX1, IRAK1BP1, C10orf67, RP11-480I12.9, RPE, ALKBH2, NPHS2, PALB2, ZNF767P, UNKL, LRRC69,
ZNF200, IFT56, UNC80, CCDC66, ZNHIT3, OGFR, ZNF468, MISO1, LILRA2, FRS3, SCLY, TMEM52B, GPR65, GCC2, ELMOD3, MLKL, NARF, AFG2A, XPNPEP3, SEH1L, NGLY1, ANKRD42, SLC39A4, ZBTB7B, SLC4A1,
ETNK2, SLC25A23, GATAD1, DEMA1, ZNF264, AP4S1, BMERB1, CDAN1, PSMA6, CERS5, RIMKLA, CAMK1, NANS, PIK3CD, DDX23, RP11-10O17.1, MOSPD2, RNASET2, ATPAF2, PARP8, NOL11, TRIM73, COX11, FHIP1A, ZCCHC8,
RSBN1L, LRCH3, IFT22, RPAIN, MTG2, ZNF555, PEX26, ZNF808, SNX11, WDR73, MTND1P10, GIMAP1, GNAI3, KAT14, OSBPL10, TVP23C, AC069368.3, TROAP, GAREM1, ZNF813, TSLIG1, ARHGAP22, CHMP1B, RAB32, SEMA6B,
MRTO4, DTX4, HUS1, PPP1R26P4, MTAP, TMEM41B, PCNX4, ARHGAP28, NLK, SNCA, CCNB3P1, CSF3R, COQ5, FKBP11, DPPA4, LSM7, ZNF506, MKNK1, ADPGK, IPO11, C19orf12, NKAP, EHBP1L1, SPRYD4, PM20D2,
VPS35L, TLNRD1, LPAL2, CCDC12, ITGB2, POMT2, TESC, PSEN1, ARHGEF6, GNE, SHPRH, H2BC26, RBM5, UBE2J2, FIBP, IER5, ZBED5, NFE2L2, AVL9, RBM8A, MVD, DHX36, MX1, RBM20, PDS5A,
KIFC3, HLA-F, TEN1, FER, IRAG1, KIAA0930, RPS6KB2, KANSL1L, GPR135, RANBP9, IFT80, ATXN3, GNRHR2, EIF2B3, ZFP30, CEP78, LGALS8, RP11-477G18.1, BAK1P1, DRICH1, ERCC6L, FLYWCH1, NUP107, IRAK2, GPAA1P2,
NOXA1, PI4KB, EPB41L5, STARD10, GPATCH3, AC005154.7, RWDD2A, SLC39A9, CD302, C2CD3, PGAP1, CDC5L, ZNF747, INTU, MRRF, TRIM11, FHIP2B, RACK1, CSF2RB, RXYLT1, ORAI2, ZNF121, NUP43, POLR2H, TET2,
EMP2, ACAD10, NCOA1, UBE2Q1, RP11-111M22.2, GAPVD1, RBBP6, PRMT2IP, CERS4, TRIM33, ELOC, TADA2B, NAE1, TMEM147, RALGAPA1, PPM1B, FCN3, VEPH1, RAB40B, ME2, HOMER3, NSMCE1, VPS13B, TBL1X, COTL1,
ATOSB, PRKCB, WDR90, HCFC1, SEC23B, ZC3H18, CBL, PPP1R15B, ELK4, NSMF, TMEM123, POLR1A, EFR3A, CPSF2, ABCE1, MLLT6, BLOC1S6, HEATR1, CBX2, KNTC1, MECP2, RRAGC, TANGO2, SPN, RASGRP3
